Organism: Homo sapiens
Source: Harmonizome dataset WikiPathways Pathways 2024
Set type: pathway
Association: protein-pathway associations from curated pathways
Measurement: association by literature curation

Genes (17):
CCL2 CCL5 CD40 CD40LG ICAM1 IL1B PF4 SELE SELP SELPLG TGFB1 TGFB2 TGFB3 TLR2 TLR4 TLR7 VCAM1

Gene list: Platelet mediated interactions with vascular and circulating cells
Link: https://www.wikipathways.org/pathways/WP4462.html
